Compounds and their targets, Probes & Drugs
Organism: Homo sapiens

propargylglycine: CTH (inhibitor; biochemical pActivity 4.4)
Beta-cyano-l-alanine: CTH (inhibitor; biochemical pActivity 5.85)
aminoethoxyvinylglycine: CTH (inhibitor; biochemical pActivity 6.0); LMNA (biochemical pActivity 8.4)
propargylglycine: CTH (inhibitor; covalent; biochemical pActivity 4.4)
PD194207: CTHT_0070540 (inhibitor; covalent)
iCRT5: CTNNB1 (biochemical pActivity 4.21); TCF4 (biochemical pActivity 4.09)
iCRT 14: CTNNB1 (biochemical pActivity 4.27); TCF4 (biochemical pActivity 4.27); HDAC6 (biochemical pActivity 6.29)
β-catenin-IN-37: CTNNB1 (biochemical pActivity 4.75); TCF4 (biochemical pActivity 4.12)
PD166204: CTNNB1 (biochemical pActivity 5.14)
CALPHOSTIN C: CTNNB1 (biochemical pActivity 5.5; cellular pActivity 5.0); TCF4 (biochemical pActivity 5.5; cellular pActivity 5.0)
β-catenin-IN-2: CTNNB1 (biochemical pActivity 5.64); TCF4 (biochemical pActivity 5.64)
β-catenin-IN-4: CTNNB1 (biochemical pActivity 5.72)
LF3: CTNNB1 (biochemical pActivity 5.76); TCF4 (biochemical pActivity 5.76)
Windorphen: CTNNB1 (biochemical pActivity 5.82); TCF4 (biochemical pActivity 5.82)
UU-T02: CTNNB1 (biochemical pActivity 5.85); TCF4 (biochemical pActivity 5.87)
Antitumor agent-171: CTNNB1 (biochemical pActivity 6.2); BCL9 (biochemical pActivity 5.79)
β-catenin-IN-3: CTNNB1 (biochemical pActivity 6.26)
PNU 74654: CTNNB1 (biochemical pActivity 6.35); TCF4 (biochemical pActivity 6.35); TCF7L2 (biochemical pActivity 6.35)
Antitumor agent-172: CTNNB1 (biochemical pActivity 7.09); BCL9 (biochemical pActivity 5.41)
dalosirvat: CTNNB1 (biochemical pActivity 7.54)
Wnt pathway activator 2: CTNNB1 (biochemical pActivity 7.89)
PD146534: CTNNB1 (cellular pActivity 5.28); TCF7L2 (cellular pActivity 5.28)
PD147167: CTNNB1 (cellular pActivity 5.35); TCF7L2 (cellular pActivity 5.35)
PD146802: CTNNB1 (cellular pActivity 5.6); TCF7L2 (cellular pActivity 5.6)
PD146818: CTNNB1 (cellular pActivity 5.61); TCF7L2 (cellular pActivity 5.61)
PD146267: CTNNB1 (cellular pActivity 5.75); TCF7L2 (cellular pActivity 5.75)
PD145879: CTNNB1 (cellular pActivity 5.86); TCF7L2 (cellular pActivity 5.86)
PD145690: CTNNB1 (cellular pActivity 5.94); TCF7L2 (cellular pActivity 5.94)
PD146231: CTNNB1 (cellular pActivity 5.95); TCF7L2 (cellular pActivity 5.95)
PD146389: CTNNB1 (cellular pActivity 5.98); TCF7L2 (cellular pActivity 5.98)
PD147118: CTNNB1 (cellular pActivity 6.02); TCF7L2 (cellular pActivity 6.02)
PD146740: CTNNB1 (cellular pActivity 6.03); TCF7L2 (cellular pActivity 6.03)
PD145812: CTNNB1 (cellular pActivity 6.05); TCF7L2 (cellular pActivity 6.05)
PD147146: CTNNB1 (cellular pActivity 6.06); TCF7L2 (cellular pActivity 6.06)
PD146438: CTNNB1 (cellular pActivity 6.08); TCF7L2 (cellular pActivity 6.08)
PD147429: CTNNB1 (cellular pActivity 6.1); TCF7L2 (cellular pActivity 6.1)
PD146036: CTNNB1 (cellular pActivity 6.14); TCF7L2 (cellular pActivity 6.14)
PD146076: CTNNB1 (cellular pActivity 6.17); TCF7L2 (cellular pActivity 6.17)
β-catenin-IN-6: CTNNB1 (cellular pActivity 6.19); TCF7L2 (cellular pActivity 6.19)
PD145646: CTNNB1 (cellular pActivity 6.2); TCF7L2 (cellular pActivity 6.2)
